Organism: Candida dubliniensis CD36
Source: Gene Ontology annotations
Aspect: cellular component
Evidence codes: IEA electronic annotation

Genes annotated directly (3):
- GSC1 (1,3-beta-glucan synthase): located in, IEA
- CDC24 (Rho family guanine nucleotide exchange factor): located in, IEA
- CDC42 (Rho family GTPase): located in, IEA

Further genes annotated to more specific terms (35):
ACF2, ACT1, ARC15, BEM1, CAS4, CBK1, CD36_13040, CD36_21070, CD36_32810, CD36_41840, CD36_60210, CMD1, CRN1, CSC25, ENG1, GLC7, HOF1, KIN2, KIP2, MYO2, MYO5, NCE102, PFY1, PHR2, RAS1,
RGA2, RHO1, RHO2, SEC6, SEC8, SLA2, SRV2, TPM2, TUB4, XOG1

GO term: site of polarized growth
Any part of a cell where non-isotropic growth takes place.
Identifier: GO:0030427
Parent terms: is a cellular anatomical structure
Child terms with annotated genes: growing cell tip (20); mating projection tip (21)
